Set: Doxorubicin
Species: Homo sapiens
Database: Harmonizome dataset DrugBank Drug Targets
Description: An anthracycline antibiotic that has formula C27H29NO11. (Chemical Entities of Biological Interest Ontology, CHEBI_28748)
Link: http://www.drugbank.ca/drugs/DB00997
Set type: drug
Association: protein-drug associations by manual literature curation
Measurement: association by literature curation

Genes (26):
- ABCC1 (ATP binding cassette subfamily C member 1 (ABCC1 blood group))
- ABCC3 (ATP binding cassette subfamily C member 3)
- AKR1A1 (aldo-keto reductase family 1 member A1)
- CBR3 (carbonyl reductase 3)
- RALBP1 (ralA binding protein 1)
- ABCC2 (ATP binding cassette subfamily C member 2)
- ABCC10 (ATP binding cassette subfamily C member 10)
- POR (cytochrome p450 oxidoreductase)
- ABCG2 (ATP binding cassette subfamily G member 2 (JR blood group))
- NOS3 (nitric oxide synthase 3)
- AKR1C3 (aldo-keto reductase family 1 member C3)
- ABCC6 (ATP binding cassette subfamily C member 6)
- ABCB8 (ATP binding cassette subfamily B member 8)
- NDUFS3 (NADH:ubiquinone oxidoreductase core subunit S3)
- NQO1 (NAD(P)H quinone dehydrogenase 1)
- NOS2 (nitric oxide synthase 2)
- ABCB11 (ATP binding cassette subfamily B member 11)
- SLC22A16 (solute carrier family 22 member 16)
- XDH (xanthine dehydrogenase)
- NDUFS2 (NADH:ubiquinone oxidoreductase core subunit S2)
- TOP2A (DNA topoisomerase II alpha)
- CBR1 (carbonyl reductase 1)
- NDUFS7 (NADH:ubiquinone oxidoreductase core subunit S7)
- CYP1B1 (cytochrome P450 family 1 subfamily B member 1)
- CYP2B6 (cytochrome P450 family 2 subfamily B member 6)
- NOS1 (nitric oxide synthase 1)
